Organism: Homo sapiens
Source: Gene Ontology annotations
Aspect: biological process
Evidence codes: IMP mutant phenotype

Genes annotated directly (3):
- TSG101 (tumor susceptibility 101): involved in, IMP PMID:11595185; IMP in interaction with taxon 11676 PMID:15218037
- VPS37B (VPS37B subunit of ESCRT-I): involved in, IMP in interaction with taxon 11676 PMID:15218037
- VPS4A (vacuolar protein sorting 4 homolog A): involved in, IMP PMID:24878737

GO term: positive regulation of viral budding via host ESCRT complex
Any process that activates or increases the frequency, rate or extent of viral budding via host ESCRT complex.
Identifier: GO:1903774
Synonyms: up regulation of viral budding via host ESCRT complex; up-regulation of viral budding via host ESCRT complex; upregulation of viral budding via host ESCRT complex
Parent terms: is a regulation of viral budding via host ESCRT complex; is a positive regulation of viral life cycle
Regulates: positively regulates viral budding via host ESCRT complex
